Organism: Drosophila melanogaster
Source: Alliance of Genome Resources disease annotations
Evidence codes: IEA electronic annotation

Associated genes (1):
- Dsor1 (Downstream of raf1): implicated via orthology, IEA based on MAP2K1 (Hsa)

Disease: cardiofaciocutaneous syndrome 3
A cardiofaciocutaneous syndrome that has material basis in heterozygous mutation in the MAP2K1 gene on chromosome 15q22.31.
Identifier: DOID:0111462
Synonyms: CFC3
Parent terms: is a autosomal dominant disease; is a cardiofaciocutaneous syndrome
